Organism: Homo sapiens
Source: miEAA, miRWalk GO mature

microRNAs (12):
hsa-miR-21-5p, hsa-miR-340-5p, hsa-miR-375-3p, hsa-miR-1-3p, hsa-miR-19a-3p, hsa-miR-146a-5p, hsa-miR-100-5p, hsa-let-7i-5p, hsa-miR-335-5p, hsa-miR-33a-5p, hsa-miR-203a-3p, hsa-let-7i

microRNA set: GO0045416 positive regulation of interleukin 8 biosynthetic process
